Organism: Candida albicans SC5314
Source: Gene Ontology annotations
Aspect: molecular function
Evidence codes: IBA biological aspect of ancestor; IEA electronic annotation; IGI genetic interaction; IMP mutant phenotype; ISA sequence alignment; ISO sequence orthology; ISS sequence or structural similarity

Genes annotated directly (11):
- CAALFM_C305850WA (glucose-induced degradation complex subunit): enables, IEA | contributes to, IBA
- CDC53 (cullin): contributes to, IMP PMID:22080453; ISA PMID:19270112
- PEX4: enables, ISO PMID:16978390
- CAALFM_C104560WA: enables, IEA | contributes to, IBA
- CDC4 (SCF ubiquitin ligase complex subunit): enables, IGI with SGD:S000001885 PMID:15814839
- NOT4: enables, ISS PMID:14702416; IEA; IBA
- PEX12: enables, ISO PMID:16978390; IBA
- PEX2: enables, ISO PMID:16978390
- UBC4 (E2 ubiquitin-conjugating protein): enables, ISS PMID:7698660
- RAD6 (E2 ubiquitin-conjugating protein): enables, IGI with SGD:S000003026 PMID:10712706
- HEX3 (SUMO-targeted ubiquitin ligase complex subunit): contributes to, IBA

Genes annotated directly: enables, IEA (7):
CAALFM_C114170WA, CAALFM_C304420WA, CAALFM_C304790WA, CAALFM_C304970CA, CAALFM_C400500WA, CAALFM_C405250WA, CAALFM_CR01170WA

Genes annotated directly: enables, IBA (4):
- CAALFM_C200280CA (U2-type spliceosomal complex subunit)
- CAALFM_C504790CA (uncharacterized protein)
- CAALFM_C405740CA
- PRP19

Further genes annotated to more specific terms (45):
- HRT1 (SCF ubiquitin ligase complex subunit)
- TOM1
- CAALFM_C300940WA
- CDC34
- CAALFM_C601620WA (uncharacterized protein)
- CAALFM_CR05540CA (uncharacterized protein)
- UBC15 (Ubc15p)
- TRY3 (Try3p)
- CAALFM_C305680WA (E2 ubiquitin-conjugating protein)
- CAALFM_C402960WA
- RAD18
- CAALFM_C604280WA (E2 ubiquitin-conjugating protein)
- UBR1
- CAALFM_C302410CA
- HRD1
- CAALFM_C306560WA (glucose-induced degradation complex subunit)
- CAALFM_C100530CA (uncharacterized protein)
- CAALFM_C206780CA
- CAALFM_CR10610CA (anaphase promoting complex subunit 11)
- CAALFM_C401290WA (uncharacterized protein)
- CAALFM_C400470CA (uncharacterized protein)
- UBC8 (E2 ubiquitin-conjugating protein)
- CAALFM_C202520WA (uncharacterized protein)
- UBC7
- CAALFM_C604470CA
- ATS1 (Ats1p)
- MMS2
- CAALFM_CR09750CA
- CAALFM_C200350WA (DNA helicase)
- CAALFM_CR04350CA (uncharacterized protein)
- UBC13
- CAALFM_C206120CA (putative polyadenylation protein)
- CAALFM_C306040WA (uncharacterized protein)
- CAALFM_CR08650CA
- BUL4 (Bul4p)
- CAALFM_C604050WA (uncharacterized protein)
- CAALFM_C601350WA
- CAALFM_C401560CA (ubiquitin-ubiquitin ligase)
- BUL1 (Bul1p)
- CAALFM_C100540CA (uncharacterized protein)
- CAALFM_C600260WA (ubiquitin-conjugating protein)
- BRE1
- RSP5
- CAALFM_C307380WA (uncharacterized protein)
- DOA10

GO term: ubiquitin-protein transferase activity
Catalysis of the transfer of ubiquitin from one protein to another via the reaction X-Ub + Y = Y-Ub + X, where both X-Ub and Y-Ub are covalent linkages.
Identifier: GO:0004842
Parent terms: is a ubiquitin-like protein transferase activity
Child terms with annotated genes: ubiquitin protein ligase activity (47); ubiquitin conjugating enzyme activity (11)
